Organism: Homo sapiens
Source: Harmonizome dataset GO Biological Process Annotations 2023
Set type: biological process
Association: gene-biological process associations from curated gene annotations
Measurement: association by literature curation

Genes (43):
ADRA2B ADRA2C ARHGEF2 ASCL1 ATOH1 BEND6 BMP2 BRINP2 BRINP3 CPNE1 DLX1 DLX2 ECT2 FGF20 FGFR1 GDPD5 GPRC5B HEYL HOXD3 IMPACT KCTD11 MEF2C MMD MMD2 NBL1
NEUROD1 NEUROD2 NEUROG1 NGF NKX2-5 NRCAM PCP4 PROX1 REST RHOA SIN3A SOX11 TCF3 TCF4 TRIM32 VWC2 ZC4H2 ZEB1

Set: positive regulation of neuron differentiation
Any process that activates or increases the frequency, rate or extent of neuron differentiation. (Gene Ontology, GO_0045666)
Link: http://amigo.geneontology.org/amigo/term/GO_0045666
